Organism: Homo sapiens
Source: Alliance of Genome Resources disease annotations
Evidence codes: IAGP association of genotype and phenotype

Associated genes (1):
- CAV3 (caveolin 3): implicated, IAGP

Disease: long QT syndrome 9
A long QT syndrome that has material basis in mutation of the CAV3 gene on chromosome 3p25.3.
Identifier: DOID:0110650
Synonyms: Long Qt Syndrome 2-9; LQT9
Parent terms: is a autosomal dominant disease; is a digenic disease; is a long QT syndrome
